# protein autophosphorylation (GO:0046777)

Organism: Drosophila melanogaster
Source: FlyEnrichr library GO Biological Process 2018
Set type: genes annotated to a Gene Ontology biological process

Genes (38):
Abl Ack Aduk Atg1 awd Btk CG11099 CG17528 Csk dco Doa Dref Eph FER fray hop hpo IKKepsilon InR JIL-1 Lk6 Lrrk MAPk-Ak2 nmo nonC
Pak3 Pkn pll Raf SAK slpr sqa Src42A Src64B Tlk tor Wnk Wsck
